Organism: Homo sapiens
Source: Probes & Drugs

Targets (6):
- MAPT (microtubule associated protein tau): biochemical pActivity 4.35
- RORC (RAR related orphan receptor C): biochemical pActivity 4.85
- GPR55 (G protein-coupled receptor 55): biochemical pActivity 5.57
- ALDH1A1 (aldehyde dehydrogenase 1 family member A1): biochemical pActivity 4.4
- L3MBTL1 (L3MBTL histone methyl-lysine binding protein 1): biochemical pActivity 6.2
- FBXO3 (F-box protein 3): biochemical pActivity 4.65

Compound: PD229030
